Compound: WAY-629432
Species: Homo sapiens
Database: Probes & Drugs

Targets (7):
- ALDH1A1 (aldehyde dehydrogenase 1 family member A1): biochemical pActivity 4.8
- FBXO3 (F-box protein 3): biochemical pActivity 5.05
- LMNA (lamin A/C): biochemical pActivity 4.8
- MAPT (microtubule associated protein tau): biochemical pActivity 4.5
- PKM (pyruvate kinase M1/2): biochemical pActivity 4.65
- PTK2B (protein tyrosine kinase 2 beta): biochemical pActivity 5.27
- SMN1 (survival of motor neuron 1, telomeric): biochemical pActivity 5.0
